# Regulation Of Postsynaptic Membrane Potential (GO:0060078) BP

Organism: Homo sapiens
Source: Enrichr library SynGO 2024
Set type: genes with a curated synaptic location or function
Resource: https://www.syngoportal.org/

Genes (9):
- RGS7 (regulator of G protein signaling 7)
- DPP6 (dipeptidyl peptidase like 6)
- CHRM1 (cholinergic receptor muscarinic 1)
- NOS1 (nitric oxide synthase 1)
- NR3C2 (nuclear receptor subfamily 3 group C member 2)
- ANO6 (anoctamin 6)
- HCN1 (hyperpolarization activated cyclic nucleotide gated potassium channel 1)
- KCNT1 (potassium sodium-activated channel subfamily T member 1)
- RGS7BP (regulator of G protein signaling 7 binding protein)
